Organism: Homo sapiens
Source: MSigDB 2026.2.Hs, Human Phenotype Ontology

Members (72):
ADAMTSL2 AR ARID1B BLM BRD4 BSCL2 C1R C1S CFL2 CHRNB1 CTNND2 CWF19L1 CYP19A1 DNAJC13 EIF4G1 ERCC4 EZH2 FAM111A FBXO7 FMR1 GBA1 GHR GIGYF2 GLI2 GRB10
GRIN2A HDAC8 HSPG2 IGF1R ITPA LMNA LRRK2 MAU2 MDM2 MED12 MFN2 MORC2 MTX2 MYH7 NBAS NIPBL NSD1 ORC4 P4HB PCNT POC1A POLD1 PPP1R15B RAD21 RBBP8
RIN2 SEC24D SELENON SEMA5A SERPINH1 SMARCAL1 SMC1A SMC3 SNCA SRCAP SRPX2 STAT5B SUZ12 SYT2 TRIM37 TRMT10A TRPS1 TTN VPS35 WRN XRCC4 ZMPSTE24

Gene set: HP_ABNORMAL_INTONATION
Abnormal Intonation. Abnormal rise and fall of the voice in speech and vocalization for the context and cultural situation. []
Exact source: HP:5200010
